Gene set: GNAI2
Species: Homo sapiens
Database: Harmonizome dataset Hub Proteins Protein-Protein Interactions
Description: guanine nucleotide binding protein (G protein), alpha inhibiting activity polypeptide 2. The protein encoded by this gene is an alpha subunit of guanine nucleotide binding proteins (G proteins). The encoded protein contains the guanine nucleotide binding site and is involved in the hormonal regulation of adenylate cyclase. Several transcript variants encoding different isoforms have been found for this gene. [provided by RefSeq, Sep 2013] (NCBI Entrez Gene Database, 2771)
Link: http://www.ncbi.nlm.nih.gov/gene/2771
Set type: hub protein
Association: protein-hub protein associations from aggregated protein-protein interaction data
Measurement: association by data aggregation

Genes (113):
- ACTB (actin beta)
- ADCY1 (adenylate cyclase 1)
- ADCY2 (adenylate cyclase 2)
- ADCY3 (adenylate cyclase 3)
- ADCY4 (adenylate cyclase 4)
- ADCY5 (adenylate cyclase 5)
- ADCY6 (adenylate cyclase 6)
- ADCY7 (adenylate cyclase 7)
- ADCY8 (adenylate cyclase 8)
- ADCY9 (adenylate cyclase 9)
- ADORA1 (adenosine A1 receptor)
- ADRA2A (adrenoceptor alpha 2A)
- ADRA2B (adrenoceptor alpha 2B)
- ADRB2 (adrenoceptor beta 2)
- AGTR2 (angiotensin II receptor type 2)
- C5AR1 (complement C5a receptor 1)
- CAV1 (caveolin 1)
- CBX1 (chromobox 1)
- CCR5 (C-C motif chemokine receptor 5)
- CDK1 (cyclin dependent kinase 1)
- CEP76 (centrosomal protein 76)
- CHRM1 (cholinergic receptor muscarinic 1)
- CNR1 (cannabinoid receptor 1)
- CRHR1 (corticotropin releasing hormone receptor 1)
- CXCL8 (C-X-C motif chemokine ligand 8)
- CXCR1 (C-X-C motif chemokine receptor 1)
- CXCR2 (C-X-C motif chemokine receptor 2)
- CXCR4 (C-X-C motif chemokine receptor 4)
- CXCR5 (C-X-C motif chemokine receptor 5)
- DLG4 (discs large MAGUK scaffold protein 4)
- DRD2 (dopamine receptor D2)
- EDNRA (endothelin receptor type A)
- EDNRB (endothelin receptor type B)
- EGFR (epidermal growth factor receptor)
- EYA1 (EYA transcriptional coactivator and phosphatase 1)
- EYA2 (EYA transcriptional coactivator and phosphatase 2)
- F2R (coagulation factor II thrombin receptor)
- FPR1 (formyl peptide receptor 1)
- GPSM2 (G protein signaling modulator 2)
- GRM1 (glutamate metabotropic receptor 1)
- GRM5 (glutamate metabotropic receptor 5)
- HAUS1 (HAUS augmin like complex subunit 1)
- HAUS4 (HAUS augmin like complex subunit 4)
- HRAS (HRas proto-oncogene, GTPase)
- HSP90AB1 (heat shock protein 90 alpha family class B member 1)
- IGF1R (insulin like growth factor 1 receptor)
- JMJD7-PLA2G4B (JMJD7-PLA2G4B readthrough)
- KRAS (KRas proto-oncogene, GTPase)
- LHB (luteinizing hormone subunit beta)
- LHCGR (luteinizing hormone/choriogonadotropin receptor)
- LPAR1 (lysophosphatidic acid receptor 1)
- LPAR3 (lysophosphatidic acid receptor 3)
- LRRK2 (leucine rich repeat kinase 2)
- MAP3K3 (mitogen-activated protein kinase kinase kinase 3)
- MDFI (MyoD family inhibitor)
- MTNR1A (melatonin receptor 1A)
- MTNR1B (melatonin receptor 1B)
- NGB (neuroglobin)
- NRAS (NRAS proto-oncogene, GTPase)
- NUCB1 (nucleobindin 1)
- OPRD1 (opioid receptor delta 1)
- OPRM1 (opioid receptor mu 1)
- P2RY12 (purinergic receptor P2Y12)
- PIK3CA (phosphatidylinositol-4,5-bisphosphate 3-kinase catalytic subunit alpha)
- PIK3CB (phosphatidylinositol-4,5-bisphosphate 3-kinase catalytic subunit beta)
- PIK3CD (phosphatidylinositol-4,5-bisphosphate 3-kinase catalytic subunit delta)
- PIK3CG (phosphatidylinositol-4,5-bisphosphate 3-kinase catalytic subunit gamma)
- PIK3R1 (phosphoinositide-3-kinase regulatory subunit 1)
- PIK3R2 (phosphoinositide-3-kinase regulatory subunit 2)
- PIK3R3 (phosphoinositide-3-kinase regulatory subunit 3)
- PIK3R5 (phosphoinositide-3-kinase regulatory subunit 5)
- PLA2G10 (phospholipase A2 group X)
- PLA2G12A (phospholipase A2 group XIIA)
- PLA2G12B (phospholipase A2 group XIIB)
- PLA2G1B (phospholipase A2 group IB)
- PLA2G2A (phospholipase A2 group IIA)
- PLA2G2C (phospholipase A2 group IIC)
- PLA2G2D (phospholipase A2 group IID)
- PLA2G2E (phospholipase A2 group IIE)
- PLA2G2F (phospholipase A2 group IIF)
- PLA2G3 (phospholipase A2 group III)
- PLA2G4A (phospholipase A2 group IVA)
- PLA2G4B (phospholipase A2 group IVB)
- PLA2G4E (phospholipase A2 group IVE)
- PLA2G5 (phospholipase A2 group V)
- PLA2G6 (phospholipase A2 group VI)
- PLCB1 (phospholipase C beta 1)
- PLCB2 (phospholipase C beta 2)
- PLCB3 (phospholipase C beta 3)
- PLCB4 (phospholipase C beta 4)
- PLSCR1 (phospholipid scramblase 1)
- POC1B (POC1 centriolar protein B)
- PRKCE (protein kinase C epsilon)
- PTPRU (protein tyrosine phosphatase receptor type U)
- RASD1 (ras related dexamethasone induced 1)
- RECQL4 (RecQ like helicase 4)
- RGS12 (regulator of G protein signaling 12)
- RGS14 (regulator of G protein signaling 14)
- RGS16 (regulator of G protein signaling 16)
- RGS18 (regulator of G protein signaling 18)
- RGS19 (regulator of G protein signaling 19)
- RGS3 (regulator of G protein signaling 3)
- RGS4 (regulator of G protein signaling 4)
- RGS5 (regulator of G protein signaling 5)
- RIC8A (RIC8 guanine nucleotide exchange factor A)
- SLC2A4 (solute carrier family 2 member 4)
- SVIL (supervillin)
- TRIM69 (tripartite motif containing 69)
- TSHR (thyroid stimulating hormone receptor)
- TTC1 (tetratricopeptide repeat domain 1)
- TUBA1A (tubulin alpha 1a)
- TUBA4A (tubulin alpha 4a)
- YWHAB (tyrosine 3-monooxygenase/tryptophan 5-monooxygenase activation protein beta)
